Organism: Homo sapiens
Source: GTRD 20.06 (part 4 of 7)
Method: at least one ChIP-seq meta-cluster of the factor in the promoter, -1000 to +100 bp from the transcription start site

Bound genes, continued:
CIZ1, BX119904.2, FLT4, PIBF1, ENSG00000214145, MON1A, ENSG00000230165, TSPAN5, AC018616.1, SMPD2, ZNF264, SNORD104, GABRB3, EGFR, KCNJ5-AS1, MCM3AP, MIR4259, AC022509.3, C1orf159, C22orf15, PRKCZ, USP44, PALLD, AUNIP, ENSG00000213888,
TNPO1, TOMM22, DDX42, LOC124902825, INO80E, EFCAB3, ENSG00000205794, AARS2, LINC00052, RNGTT, KDM3A, ENSG00000228817, RUFY4, PDSS1, ENSG00000204860, SMAD1, HCG25, AP5M1, USP13, KBTBD2, NINJ2-AS1, ENSG00000269243, NONO, RTN2, PLAGL2,
PEX5L, AC144450.1, RHOT2, AL390816.2, RIPK1, LATS1, ZNF276, DPH6, DHRS7B, YARS1, ENSG00000233509, AC027451.1, MIA2, C1R, PLEKHA6, DOCK10, ENSG00000271888, LINC00616, TUBAP4, RUFY1, KDM4C, TMEM266, ENSG00000262633, RN7SL130P, EIF3J,
EFNA4-EFNA3, AC090630.1, ENSG00000198948, NPAS2, RASGRP3, RNA5SP89, PRPF3, NUDT16-DT, WASHC2FP, GIT1, AC026401.2, HECTD4, ENSG00000233255, ABLIM1, PAIP1, RLN1, ABCG5, FAM86HP, ENSG00000250938, VWA1, CTDNEP1, PBDC1, PPP4C, ENSG00000273750, ENSG00000226046,
PRRT2, ZNF207, LACTB2, PRANCR, ZNF775, JARID2-AS1, LINC02724, COPS2, DOCK4, IKBKB-DT, ZNF790, KIDINS220, ENSG00000243993, TDRKH, ADAM9, PIK3AP1, PCK1, MRPL38, TMEM80, ETNK1, FLRT3, AC009093.6, SVOPL, TUB, ATMIN,
BARD1, DISP1, BRAT1, NRXN1-DT, PKNOX1, DENND5B-AS1, PGAM1, SIGIRR, RNU6-541P, DOT1L, PSMD3, CARS1, ENSG00000225603, STX10, AC053503.5, SLC66A1, CCDC32, ZIC4, AL512380.1, SPOPL, GTF3C5, SAMD4A, IL4R, EEF2, ENSG00000250762,
ENSG00000250705, TAF7L, LINC01497, BHLHE40-AS1, GATA5, DENND4C, RNA5S12, JUNB, MDN1, ARHGEF6, GOSR2, HSD17B11, LINC00570, CTSE, PCDHB13, COPZ1, KLHL2, FBXW4, MYO7A, CRKL, LOC101060067, EHD1, RNASEH1, DYNLT3, AL162231.2,
ZNF346, LRRTM3, ENSG00000215734, SNAPIN, ENSG00000226977, WFIKKN2, AIDA, NABP2, ENSG00000262001, ENSG00000238279, AL691403.2, RFNG, OR7E14P, MIR4672, RPL18, AC107982.2, RUNDC3B, ENSG00000275948, ARL1, ENSG00000283208, SEPTIN7P13, ELF5, DALRD3, ENSG00000255136, ZBED1,
P4HA3-AS1, SHISA9, PCSK1, LINC02193, GHR, AK7, APTR, MIR554, SETD1B, PPM1K, MRGBP, ENSG00000236153, STX8, SLC66A1LP, NDUFAF3, METTL21A, SOCS2-AS1, UBL5, MED16, HEXB, ADAD2-AS1, ITPRID2, POU3F3, SLC12A2-DT, MUC12-AS1,
GMFG, CFAP70, HPN, RNU6-409P, CDCA7L, VSIR, ENO3, TNIP2, AL022313.2, FUBP1, DCAKD, ENSG00000224671, MIDEAS, RNU6-263P, RPL35, KIRREL2, LINC01194, RN7SKP261, ENSG00000276556, LINC02547, POLR3A, EDN3, ENSG00000267980, MALL, TACC3,
ENSG00000249840, RFX5, PDIA2, PHKA1, GTF3C3, CABLES2, OGFOD2, ADGRA1, LINC02098, ATP5F1C, CD83, NCBP3, TTLL3, NECAP1, MIR933, MROH8, MORF4L1, TSSK2, MYPOP, TNFRSF10B, RPL12P3, MIDN, RIPK2, OTUB1, ELFN1-AS1,
SLC4A7, UCKL1-AS1, ZSWIM9, ZMAT4, CCSER1, FMOD, AC073046.1, TIMM22, ENSG00000244560, FAAP24, Z82244.1, IFNNP, ENSG00000256030, ENSG00000237590, RNASEH2A, MIR1293, WDR77, B4GALT6, GUCA1A, FLOT2, DPY19L2P1, ENSG00000267852, CCAR1, H2BC4, MORN5,
ZNF691-DT, RPL24, ENSG00000233304, H2AC11, PLAUR, AC064852.1, ZNF337, AC007563.2, RELL2, KLHL38, HOXA6, MIA2-AS1, SSR2, AP001062.2, PHKG1, IFT81, NSMCE1-DT, ENSG00000238055, DECR2, ENSG00000278901, ENSG00000229201, LRCH3, MIR3147, ENSG00000253390, CLPTM1,
ENSG00000234680, TRIM71, DNAJC13, AL109945.1, RN7SL832P, ENSG00000227417, RNA5SP283, MCM8, FSTL1, PLPPR5, ZFYVE27, MIR5091, DGAT2-DT, PLEKHJ1, RBP5, PPFIBP2, ENSG00000242686, SUV39H1, INTS15, OPTN, ENSG00000242337, MID1, SMYD2, ENSG00000230939, PLEC,
KCNB2, APOM, CGB5, ENSG00000255508, RPS23, MAP3K10, LRRC37A5P, DOK7, THUMPD2, U2AF2, TBC1D23, AC003101.2, WAC, IL21R, AL034428.1, ZNF133, COPS3, CDC42, NFKBID, SRRT, AL451064.1, AL031289.1, P2RX5, RSAD2, HINT3,
DIDO1, DYNLRB1, DCAF12, H3C6, ENSG00000273184, HNRNPL, WNT10A, LINC00604, LEF1-AS1, AL353770.3, PEX7, MTAP, RPL41, PAK4, IL17REL, UQCR11, GADD45GIP1, TRIM27, UHRF1, BCAR1, TMC4, SUGT1-DT, RNF144B, THBS1, SLC9D1,
ENSG00000225642, ENSG00000244619, AL359397.1, GGTLC4P, LAMA5-AS1, ENSG00000247324, ENSG00000279174, PLPBP, UGGT2, MFSD2B, ENSG00000260702, LAMTOR1, ZNF497, DNAH2, THEM6, LYPD6, CFAP68, ENSG00000240291, PMS2, C7orf25, POLR3K, KIF16B, SNORA32, IMMP2L, CHIT1,
SNX31, NPIPB2, GOPC, CUTC, NUP107, ENSG00000273025, ENSG00000215478, DIS3, USP54, USP37, ENSG00000255507, TLN2, AC022784.3, KLF10, PEDS1, BKGD, ABCG1, RCBTB2, ENSG00000269859, ENSG00000233275, ENSG00000249673, SMTNL2, TENT4A, WEE2-AS1, AC036222.2,
PLCD3, DSTN, CST9, LINC01140, CPSF4L, PIK3C2B, ENSG00000231856, ENSG00000226200, ACOT13, MKNK1, CHRD, CEP170B, FGF3, PARP4, ADGRF5, CDH8, ERGIC3, GSTK1, ENSG00000226822, MIR6068, ZNF354C, HIPK3, YIPF4, RAP1GAP2-AS1, CHRNB4,
ACO2, ENSG00000228616, TTF2, HES1, PARK7, KIAA1671, ZMAT1, ENSG00000239556, LRRC40, KCMF1, LINC01750, SELENOM, ENSG00000272556, AQP5, RSPH14, HOMEZ, CNTNAP5, BRWD1, AL583722.1, RPS6KL1, LINC01778, PIH1D2, ENSG00000272677, SEC23B, CYP20A1,
ANKDD1A, MTNAP1, RPA1, ADSS1, EMC10, NUP50, CCDC174, FOXB1, ENSG00000231292, UNC5A, AC093512.1, RASGEF1C, DSCR9, KRTCAP3, FAM131B-AS2, ENSG00000280158, NAA38, CCZ1, CPEB1-AS1, ENSG00000268061, ENSG00000283228, ARHGEF28, PRPF8, EXOC6B, GCNT2,
OR5J1P, AC112219.2, RPS9, AC116351.2, RPS4XP19, CHTF18, CLN8-AS1, ENSG00000244265, CNTFR-AS1, PWWP2A, ZNF222, ESCO2, ENSG00000224415, MIEF1, MAP2K4P1, LRSAM1, RPL9P14, FKBP15, ZBED5, GLYATL1-AS1, RN7SK, AC022613.2, PDCD6, HGFAC, ENSG00000257379,
MED18, KMT2C, ACP2, AHRR, ADA2, PPP1R1B, DNPEP, ENSG00000198788, SNAP23, NBPF26, AC091564.2, ATP6V0A2, ENSG00000231648, KLC1, ENSG00000188280, RNU6-206P, ENSG00000267952, IFT70A, DCTN4, ENSG00000259493, ENSG00000205464, TMPPE, UBP1, ALG10, ENSG00000260765,
INTS4, OBP2B, PRKCQ-AS1, ENSG00000225940, MIAT, C17orf75, CEP15, CDC34, SPINT1, ELOB, RNF222, LINC02848, AC016257.1, ALDH7A1, COL6A1, ENSG00000264538, LENEP, LOC107985535, AC026780.1, NEK2-DT, SNX1, MAN1A2, DCTN1, MIR3180-5, PRMT6,
KLK10, ATP5F1A, AC117465.1, SPTAN1, RCN3, AC011815.2, MCC, PPP3CB, ENSG00000242307, CR2, ROCK1, ZDHHC5, CEP135, MTREX, ENSG00000273961, UBE2D3, IL1RAP, COPS8, MACROH2A1, GNAS-AS1, DAAM1, KIF5A, AC005342.1, CCN5, TOR1A,
PHF20L1, PAXIP1-DT, EEF1A2, HIGD1AP13, EPS8L2, WNT9B, AC013724.1, CCDC106, RN7SL764P, SNHG15, TCEA2, AL592494.1, TMEM242, AL121992.2, ZBTB16, RPAP2, ENSG00000259251, DENND2A, GUSBP11, ZNF789, TMEM184B, MFAP3, ENSG00000260213, ESPN, TRBV12-2,
LINC02522, ZNF79, ANKRD37, ACOT9, RPL27A, COMMD1, KNL1, CES3, ATG14, COLCA1, NUSAP1, LOC102724877, ZEB2, AC099343.2, DZIP1, CDR2L, TSC22D4, CCDC39-AS1, DIS3L, RGS8, LOC100421273, PDE9A, TREX2, ENSG00000203498, ENSG00000271855,
CACNG5, SSRP1, STK24, INSM1, ZNF180, PHF5A, DVL2, LYSMD2, RNY3, LINC00954, RHBG, GABARAP, KDSR, RUVBL1-AS1, AC124861.1, ASAP2, PRSS47P, UQCRC2, EXOSC3, INAVA, ENSG00000232815, MRPL49, FBXW8, PLOD3, ZNF317,
ZNF544, NGF, ERBB2, RNU6-225P, STRN, NBAS, RNU6-379P, CDK5RAP2, LPCAT2BP, AOX1, ENSG00000260774, P2RX5-TAX1BP3, COPG2, ARMC8, WDR53, DYRK1B, VEPH1, CDK2AP1, CCDC40, RANBP10, TTC24, ZIK1, SGCB, RAB40B, ENSG00000267416,
CFAP61, AC126773.6, MUC12, MYO1C, AL133551.1, N4BP2L2, AC009118.2, SCAT2, CRTC1, PDE4A, ATP9A, CPB2-AS1, SPATA24, ADAMTS13, AL358933.1, RPL23AP81, ILDR2, AC011731.1, RNF186-AS1, AL133330.1, RAB8B, TOPBP1, ZNF3, ENSG00000255513, PPEF1,
IMPA1, GTF3C2, PDAP1, PSMA6, PEX3, EMX1, TEX261, DOK1, PPP2R5A, ENSG00000267121, SYVN1, PLA2G6, TMPO-AS1, PSMG3-AS1, LAMP1, ENSG00000255163, ENSG00000280316, LINC01990, PDE7A, TRMT13, AC004053.1, BTG2-DT, UBE3A, KNDC1, AP000879.2,
NAA40, ENSG00000258728, HHAT, CNPY2, EXT1, SIVA1, ADAMTS3, UBE2J2, SARS2, DIRC3, L2HGDH, COL25A1, POLD1, NRN1L, AC008551.1, ENSG00000238290, ENSG00000268889, AP2M1, EOLA2-DT, TPR, PRSS53, METTL2A, LOC105373974, CDR2, AC006111.3,
ID2, PHYHIPL, PABIR3, DCPH1, CERCAM, ZDHHC20P2, DHX30, RFX2, ENSG00000230124, BAG2, IGSF9B, NR5A1, GRWD1, FBXO32, STK38L, ENSG00000261606, RNU6-1160P, IL18, GNA12, TRAPPC13, SLC25A28, NCAPGP2, TWNK, GPATCH3, WHSC1L2P,
POPDC1-AS1, VCL, CRYBG1, PPP2R2D, PLEKHG3, TUBB2B, STX7, AC015813.4, LINC01524, JAKMIP3, AC026691.1, C20orf141, ENSG00000255585, ZBTB40, DNAJB5-DT, PAX7, EME1, AC011773.1, ZPLD1, SLC4A8, ZNF248, AC020908.3, AP000873.4, ENSG00000243038, AL161640.1,
ABHD17A, SNORA78, GTPBP1, RNU6-2, ERVW-1, OR13Z1P, SNAP29, CDK1, PCDH10, TPRA1, MXD3, AC090360.1, AC034213.1, LRMDA, ITIH3, ENSG00000151067, CDC73, HYAL2, TMEM87B, PIP5K1C, SCRN2, ZYG11B, RCAN2-DT, FRG1CP, ZNF487,
RBM39, ZC3H3, ATXN2, SHISAL2A, ENSG00000237797, SPAG4, PPP1R9A, PSMB9, RAD51AP1, ENSG00000267598, PCNX4-DT, ARID5B, MIR133A1HG, YWHAQ, KSR1, CCNP, RPL23, AL109614.1, OPHN1, ENSG00000270876, NXF1, SNX10-AS1, UBE4A, ATL2, ARL2,
TMX3, AK9, EFEMP2, SULF1, SREBF1, IGFBP5, IFI30, MRPL21, KRTAP4-12, GSS, FARSB, SBDSP1, ENSG00000234478, CWC22, COG2, EDN2, C1orf174, LCP2, PHETA1, DDX52, NCAPH2, MIR6131, AC100814.1, AC118754.2, AP000347.2,
MCUR1-AS1, ORMDL1, AC117490.2, FN3KRP, PXYLP1, BCS1L, CFLAR-AS1, NEDD8, B4GALNT1, ENSG00000256028, RNA5SP152, SCRIB, A3GALT2, ZNF652-AS1, OST4, SLIT2, ENSG00000260104, XKR9, AC105390.1, POGLUT2, MYRF, VAPB, LOC124904434, ABCB7, NEMP1,
DIO1, ENSG00000226864, NOS2P4, CACNB3, NFASC, ENSG00000228481, STT3A, LINC02611, RIOX2, PARPBP, ENSG00000271482, DDX11L10, ENSG00000234323, ENSG00000238018, TUSC1, NT5E, GUCY1A2, JAK3, NKIRAS1, AAAS, CHAF1B, AC217774.2, GTF2A1, MXD4, RN7SL505P,
UST, RBBP8-AS1, AC022509.4, AL355490.2, ENSG00000283411, NOTCH2P1, CD109, H4C2, PDCD5, RNU2-32P, FOXD3-AS1, ENSG00000246250, NOMO3, REV3L, ENSG00000064489, GRIA4, AC112236.2, MAPK1, ZSCAN2, LRBA, MT1F, RPS15A, PIP4K2B, RBM19, LMTK3,
MIR3120, CLEC2D, ATG13, UQCC4, THAP12, SS18, FGF1, FBXL9P, GALNS, ZNF772, TM9SF1, ENSG00000256007, MIR203B, KCNIP2, RABEP1, TEX52, AL136298.1, OSBPL11, CPSF4, ECI2, RNF224, RNU6-564P, ARPIN-AP3S2, SAP30BP-AS1, TGFBR3,
ZNF709, NUDT2, CSPG4P13, ENSG00000280022, ADGRV1, PTPN3, RNA5SP21, GUCY2C, SLC44A3-AS1, KYNU, RGS22, TSEN34, ENSG00000203648, SLC22A15, ALKBH3, GPATCH2L, CRYBB2P1, IPO9, SLC12A8, AC093620.1, ENSG00000219757, VSTM2L, TECPR1, SNORA16A, TIPRL,
INPP4B, IGLV7-43, MAGEF1, EIF3K, PABIR1, VLDLR-AS1, GAB2, ZNF778-DT, CEP89, MOB1B, ENSG00000260572, ENSG00000223509, ZNF425, ZNF629, RILP, MAST4, RPS3, E2F7, ENSG00000224911, TRIM28, LENG8, ZDHHC20, ENSG00000279865, DCTPP1, THAP3,
ENSG00000224220, GFM2, ZNF584, CYLD-AS1, LMNTD1, NEURL1B, AC008406.3, AP003119.3, ENSG00000251405, TM9SF4, CCDC85A, MHENCR, LRCOL1, CHD1, PAXIP1, ZNF146, ENSG00000236751, AC005597.1, H2BC13, TMPRSS4, SLA, HAUS3, PLXNC1, FAM86DP, ANKRD6,
MTCL1, CCNY, SLC41A2, AC123912.2, PPM1L, HCP5, SNORA38, AC009097.4, TMEM9B, VAV2, AMMECR1L, RNVU1-23, ZMYM2, NNT, NR2C2AP, KLF16, TIAL1, ENPP1, BICRA-AS2, NUMA1, AL034374.1, ZFAND2B, RBAK, PJA2, MTMR9LP,
MMP11, PIGL, ENSG00000267475, HLA-C, AC126407.1, MIR4297, ACSL3, GJD4, FBLIM1, COL5A1, PEG10, MT-ND1, LINC00467, HPS5, ENSG00000271484, RNF157-AS1, ENSG00000239881, ENSG00000274886, ZNF513, IGLV1-51, CCDC25, PDE2A, ZFR, ERP29, ENSG00000260537,
GTPBP2, ENSG00000273179, INTS8, ZNF547, ENSG00000242588, HACE1, KAAG1, ENSG00000231793, IL1R2, KCNH4, CDIPT, TSEN54, UPK3B, AC007029.1, LRRC15, MICB, STK16, MINDY2-DT, AL139286.2, AC134682.1, MAPKBP1, CRYGN, NDRG3, MEIOB, GDNF,
GSDMC, DCTN5, ZDBF2, CHD8, ENSG00000272921, ENSG00000233626, GSK3A, ZBTB39, HMBOX1, RIN1, LOC124904039, TMCC1, ENSG00000258813, APOA1, CPPED1, AL078612.1, TMUB1, DLGAP4-AS1, AC022182.1, MSANTD3, ENSG00000231909, RBMS1, S100A13, ENSG00000279877, CUL9,
TPTEP1, SMC1B, FAM86B3P, CACNB4, GMPR2, FTH1P25, FAM187A, ENSG00000260247, AC015878.2, ENSG00000248275, NOX5, LIAT1, MIR4999, DNASE1L2, NPW, SPCS2, DNAJC9-AS1, SYDE2, ENSG00000234967, C1QBP, TCIRG1, RPL29P35, PRMT3, NCK1, AL162412.1,
TUBB3, DNAJC21, SPECC1, TNPO3, ENSG00000226954, ENSG00000213046, LMAN1L, AC013726.1, DDR2, AHCTF1, KYAT1, ZNF182, PPP1R7, RNU7-26P, ATN1, DPP8, MIR3939, BCAS1, ENSG00000203497, EEF2KMT, AC005912.2, RN7SL736P, ATAD5, THADA, TTBK2,
MYL12B, DHX15, LINC00240, LINC02168, TRIM23, NDUFB1, ABCA17P, LOC124907998, LSS, RPL8P5, TMEM67, BCKDK, ACLY, SMC1A, SEC16A, PCGF6, AL117379.1, AC005520.5, AL450306.1, TRMT61B, SIL1, FKBP1A, ENSG00000273472, ENSG00000159239, ENSG00000228293,
ENSG00000244292, CYCS, PNRC2, SEPTIN3, UBE2E3, CLDN7, HDLBP, RNU6-411P, SPRTN, C11orf68, BGLAP, KCNK12, PRR16, CLEC16A, MFSD6, RFTN1, ERLIN2, CLDN5, AP001350.1, AL137802.2, PACRGL, FCSK, RN7SKP115, RPS17P6, NEK4,
SUPT6H, ENSG00000230530, DAP-DT, ENSG00000230955, RALA, PRXL2B, CRIP1, KDM4B, SMIM3, RPN2, TPM1, ARHGEF1, AL136172.1, ENSG00000234233, ALDH1A3, UNC5D, TOMM40L, ENSG00000255790, OTUD1, TBC1D4, AC091045.1, GCNT1, MALT1-AS1, BLOC1S5, CTNND1,
CRYBG2, UBR5, RNF182, SUMO2, ENSG00000201640, ENSG00000267165, ENSG00000273621, ENSG00000261727, AGAP2-AS1, CIAO3, COL4A1, THG1L, MAGOHB, AC067930.1, RNU6-289P, NOM1, MSMO1, HMGA2, ENSG00000219993, ENSG00000225510, GABPB2, ENSG00000230630, SF3B1, ABCC12, ENSG00000270954,
BCAS3, ENSG00000271335, PSKH1, CAPN12, VPS33B, ZNF358, RFC2, SLC4A11, GPR153, LONRF2P1, ENSG00000230091, DBF4, AC009495.3, GBA2, SCAF1, CLHC1, MGAM, CCDC80, ENSG00000279913, FETUB, STK4, STX6, TBP, ENSG00000254973, PLA2G4D,
SEMA6D, BRD8, CDCP2, NOP2, RNF130, STX1A, TMED7-TICAM2, SLC38A6, HEMGN, SYCE2, LBX1-AS1, SRCAP-AS1, PKP1, AL133346.1, HACD1, FRG1-DT, CCDC178, LOC102724710, ZBTB38, TAF9, IQSEC1, ENSG00000258325, NLE1, ENSG00000235010, TLNRD1,
AC233992.3, PTDSS2, KHDC1, PPIH, DCAF8-DT, LOC124900541, BAIAP2, ENSG00000227014, SERGEF, PAFAH2, LINC02518, NDUFS8, ZNF398, SPOCK2, SAXO5, AF230666.1, PTGES3L-AARSD1, HMGCS1, RCC2, KIF3A, HMGN3, AC107884.2, MAEL, LPAR2, S100A14,
PRKAR2A-AS1, TLL1, MAP3K12, AP001267.4, YPEL1, DCAF13, ENSG00000273432, ENSG00000272869, ENSG00000226074, ENSG00000272662, ENSG00000231154, RNU6-908P, CYP4F12, TIMM17A, KLHL9, RAPGEF1, ZNF592, S100A10, CLN6, HR, ZNF7, TTC36-AS1, CACNA2D3, MIR345, ARAP2-AS1,
MIR3185, PPP2R3A, RN7SL273P, CHMP5, PPP4R3B, PCDH9, BORCS8, AP003071.4, CCNYL7, IMPACT, DMAP1, PTPN14, ENSG00000255966, ENSG00000234928, GPX8, AC090607.5, RN7SL308P, USP47, AL355482.2, FGF8, TMEM45A, TIGD1, ENSG00000148362, EXOSC10, CCNT2,
RPL23AP85, IGFBP7, ENSG00000283619, ENSG00000237211, TGM5, ENTPD1-AS1, AC104777.1, PNLIPRP1, IPPK, LINC02028, LANCL2, DCDC1, SHISA2, CACNB1, PSMB6, ZNF569, DSTNP2, SYPL1, RFXANK, MT-TW, MTA1, PDGFA-DT, ENSG00000255139, KIFC3, AL157813.1,
TPRXL, ALOX12P2, ARSK, ANKUB1, AC022201.2, KLF7, FBXO45, ZCWPW1, STRN4, NUDT1, ZNF699, GATA6, FCGRT, CITED2, STARD13, URB2, ZNF713, TRBV8-1, ENSG00000283528, IGLV1-47, GPN2, RNF181, GKN1, ENSG00000262587, NIM1K,
MEGF11, NADK, HTRA1, ZDHHC24, RENBP, SPATA7, MAN2B2, NCK2, ENSG00000272282, ENSG00000276302, POLR1E, RNU6-270P, IL36RN, NHLRC4, NMD3, PRSS23, AC012485.1, COL17A1, GCLC, GPRC5A, ENSG00000224418, ZNF444, MIR7-3, RSL1D1, ATG4B,
TXNRD1-AS1, TOGARAM2, IRF2, AC015660.2, MAIP1, E2F1, MET, SEPTIN5, RNA5SP429, ENSG00000259827, SYAP1, SNRPD1, SETD9, ENSG00000236936, ENSG00000272524, ENTPD5, PLEKHH2, RBM14, PPP3CB-AS1, GUK1, ADAM11, NRP1, CGRRF1, SNORA18, AKT3-IT1,
RAB29, SIRT6, LINC01410, ENSG00000283234, CATIP, PLA2G4B, ENSG00000235420, AMPD2, ENSG00000224857, MTRF1, RAB4A-AS1, DDX3X, ENSG00000275693, C10orf67, WSB1, SPMIP8, ENSG00000230037, ZBTB43, UBE2E1, ZNF518A, ENSG00000282381, SH3BGRL2, SLC7A6OS, AL353813.1, CEP126,
GPR199P, SCN3B, PATL1-DT, NUDT17, ENSG00000273674, ZFP57, PTMA, ZHX2, EEPD1, ENSG00000214121, RNU6-597P, AC008736.2, ARHGEF7-AS2, ME2, KLHL28, BCL7C, ADGRF3, LGR4-AS1, ALPP, TMEM33, ENSG00000268434, EIF3F, SHC4, FRMD6, RIC1,
MIR1261, LINC02572, VAT1, FKBP3, RPS6KA1, CCSAP, ENSG00000171570, LARP6, CHI3L2, ADGRE5, ANKRD20A5P, CEP104, PPL, ACO1, ATP6AP1, HTR1D, SNORA64, AC079171.1, NR1D1, ADCY3, SIM1, RCSD1, MIR1470, AL499627.1, CIDEB,
RNF126, MAPK9-DT, SH3BGR, SFR1, THRA, ENSG00000226942, TRAPPC3, TANGO2, PKP3, OSBPL1A, TMEM18-DT, MEF2C, ENSG00000182109, FBXO33, AC012150.1, SCUBE2, THOC3, FYCO1, RPL18A, NKD1, RAD21-AS1, IL6, ETV3, ENSG00000120709, IGLV11-55,
FAS, SCAMP2, STOX2, FICD, ENSG00000227540, FGFBP1, PPIP5K2, MIR550A2, TSKU, VPS37A, BET1, HAGH, PPP1R3G, STEAP1, CNOT12, THBS4, ENSG00000279212, ADISSP, GSTM3, PTPN13, DDX51, TTC23L-AS1, ENSG00000229766, LINC02981, LOC100420430,
ENSG00000133961, GRM4, QPRT, ZNF511, ATP6V1C1, MDH1B, ENSG00000273571, ENSG00000237939, CCN1, AC022364.1, AKR1C3, AC243571.2, SLC1A2, AL136181.1, QSOX2, MAP3K6, BDH1, RPH3AL, ZNF799, MYO10, ABCC5-AS1, ENSG00000239569, IL13RA1, FOXN4, CROT,
CA13, H4C1, ENSG00000183308, AKR1B1, KLK2, ITPR2, TAP1, SNHG25, CAPZB, CEACAM21, EHF, IGLV1-44, CAGE1, KCNK9, MST1, AC092119.3, NR2C1, TMT1A, ENSG00000235733, CLDN12, LY86-AS1, ODF1, RPP14, ENSG00000235333, SLC26A9,
ZNF410, SLC25A20, FZD5, ERICH6-AS1, SH3RF1, PLEKHS1, SIX3, ENSG00000254348, LINC01036, SLC12A5, JAK2, FAR2P1, SEZ6L2, LRRC63, AL137003.2, WNT3, KDELR3, AC000120.1, SF3B4, ENSG00000279588, MARCHF7, FBXO41, RPL11, TRIM13, AC004832.5,
PDXDC2P, CHD7, IGLV3-27, AC253536.3, BBS2, AP1S1, ZDHHC3, PDPR, AC093424.1, QTMAN, MTHFD1L, ZNF91, ENSG00000268750, TMEM140, RAPGEF6, AC004771.3, PELATON, SLC1A5, ENSG00000237193, ENSG00000229421, ITGB4, AC026202.2, TFE3, AMN1, AC106785.2,
KCTD5, PHLPP1, PTBP3, RNU1-39P, LOC105371899, ADAMTS10, ENSG00000280385, JMJD1C, AGER, ENSG00000224988, PHLPP2, PEBP4, SMNDC1, ARAP1, DYNC1I2, ADCY6, FAM78B, TRIM6-TRIM34, ZNF561, WDR25, PKHD1L1, LOC100132686, ENSG00000273106, ENSG00000259010, RNA5SP443,
ENSG00000184012, DENR, RNU6-484P, CRIM1, OGFOD3, BACE1, RNF44, ENSG00000244513, ENSG00000227836, PTMS, SAPCD2, LOC105370024, GRM8, TRAPPC2L, AC007993.2, PSMC4, CDT1, SLC35D1, DNAJC30, FBXO31, AL161669.3, CD44, HECW1, RAB44, ZNF266,
TMEM107, ARV1, ATXN7L3B, ENSG00000255200, SCAP, AL022323.4, AC025822.2, LHX6, CDHR2, MIR33B, ENSG00000257221, RPS29P19, AL109923.1, BRCA1, AC127024.3, MSH5, CGGBP1, TMED8, NDUFB11, POLR2J4, CORO2A, RPL23P4, OR4X1, LIMK1, TCEA1,
TBC1D14, ZNF500, FERMT2, CLPS, HSPA4, TARS3, TBC1D1, MAGOH, NSUN2, HBS1L, CST3, DDX11-AS1, PFKP-DT, UBE2V1P10, ENSG00000198526, MOB3B, AL121820.2, DAAM2, UBXN2B, ARFGAP2, ENSG00000236658, ENSG00000229816, MGAT3, PKN3, AL512598.1,
PCSK9, ZNF600, CHURC1, ZEB1-AS1, RUMY1, RBM45, CAPS, NUP85, ENSG00000236269, TMEM92, AC012150.2, ENSG00000231991, FAM13C, CAPN1-AS1, UBE2Q2P1, MEPCE, PRPF18, HIC1, LINC01291, ENSG00000260766, TRPC6P1, RRP7BP, LEPROT, ENSG00000237352, RGS19,
B3GNT5, CDK4, FCER2, SDHB, PTPN11, RNU2-37P, ZNF287, ARHGEF26, EIF3M, ENSG00000240006, NFATC3, LINC01460, MIR301B, RPS2P47, GGCT, M6PR, UPF1, RPS10P26, H3C1, AP006623.1, RABL2A, FANCL, PYCR3, PHF21B, ZMYM6,
VSIG10, TNFRSF9, ENSG00000211808, CBY1, ZNF475, B3GALT4, DAW1, NKX6-1, PANK4, MARCHF5, HNRNPH1, AC018521.2, SMAD3, PCSK7, GRHL2-DT, SPOP, ARL9, LINC01818, ST20-MTHFS, MIR6730, ENSG00000283010, EEF2K, SNX2P1, XRCC5, KIAA0319,
AIRE, CIMIP6, AC017083.1, USP19, PM20D1, POU2AF1, LAMTOR5-AS1, PNPLA8, S100A11, LINC01547, SMAD4, AC007834.1, LAPTM4A, ACOX3, APC2, RAB27A, NINJ2, RAMP2-AS1, HSPA2, ZHX1, ENSG00000228404, SPACA6, MIR4482, ENSG00000282993, CNPY3,
MAP3K14, AC110769.2, MEX3B, ENSG00000228711, METTL2B, ITGA7, ARL14EPL, MTSS2, B3GNT8, SNORD58A, ALOX12B, SCLT1, ORMDL3, HMSD, ZNF432, PRR12, LOC105376805, AL033384.2, AC010401.1, AC096649.1, CCL3, AC023509.3, AL158801.3, DET1, TSPAN7,
DERL1, SMC5, SNHG20, SLC25A39, ISG20, BUD13, MAP1A, LINC02243, EXOG, GPN1, LOC105372710, AC078929.1, SMG7-AS1, AC120053.1, PBRM1, AL391095.1, NAT9, LOC124900275, PIGG, ZNF329, ENSG00000267147, IWS1, AC083880.1, SRPK1, TFDP1,
HSP90B2P, AP001172.2, BDKRB2, ADAM10, ABCA5, ARRDC2, ZNF689, GFOD2, C3orf18, TUBB4A, PLEKHM3, HTR6, CSK, CCDC22, ETFDH, EBF1, AL050403.2, LINC02889, C19orf47, MIF4GD-DT, ENSG00000272086, LINC01569, ENSG00000237753, ZHX1-C8orf76, ZSWIM2,
STAT2, GPR17, LONRF3, DNAAF11, ZKSCAN1, AL136164.1, PGPEP1L, ENSG00000233396, ENSG00000256164, SERINC5, TET1, ENSG00000249590, HPS1, ENSG00000255166, LINC02722, C9orf47, GGA1, ENSG00000282840, RBM17, NAMPT, LIN54, DCLK2, CBX7, PARD6A, SRP54,
ITGB1BP1, EPB41L1, USP4, CNGA3, ENSG00000280571, RPSAP6, GJC2, RPS3AP37, ENAH, PCAT7, PET117, STXBP5-AS1, RAD52, ENSG00000232622, BRSK2, UBXN8, ENSG00000267278, AP001160.2, LINC01972, PRRT3-AS1, OR10J5, BTNL9, GNB1-DT, ENSG00000280163, TRPM6,
DESI2, ATP2B4, AC079447.1, MLLT3, ENSG00000283156, HOXC13, SH3BP1, RNU6-197P, HRH3, ENSG00000250385, ENSG00000215464, SUGCT, AL138831.1, RPL7A, SERF2, ENSG00000266904, SMARCA5, PSRC1, FAM222B, LIX1L, UQCC6, ENSG00000249786, ZNF507, ALOX5AP, CES2,
LEO1, AL590822.1, CYP1A1, API5, TTLL12, ENSG00000248511, ATIC, ENSG00000251301, RTEL1, TWSG1, GAREM1, DNAJC27, ZMYM3, H1-1, ENSG00000230079, PLPP1, BIRC2, ARFGEF2, ENSG00000254270, TMEM240, GTF2I-AS1, EXOC3L1, MTM1, TVP23C-CDRT4, MIR99AHG,
BLACAT1, DNAJA2, GTF2B, EPG5, SORL1, RNU7-160P, NIPAL1, KRT18, THOC7, GCK, ENSG00000236939, RPL34P7, EIF2A, RC3H1, EFHD1, IFNAR2, ZNF121, AC104463.1, PPFIA2-AS2, CCDC124, ZC3H7B, GPHRA, KCNIP3, NECAB2, FZD2,
MCPH1, TNNT1, MYRIP, DEPDC7, TPCN2, EPDR1, COPG1, DDOST, BCL6, FBXO9, RNU7-124P, OARD1, ZNF606, DPH2, SLC35A5, DGAT1, ENSG00000235424, PLIN2, ENSG00000227910, LINC03065, RAD51, ARFGEF3, MAST2, WNT2B, XIAP,
RPS6KA6, GNLY, WIPF2, DLAT, SUFU, PSMD11, MIR1205, AC068385.1, DNAJC14, TCF15, ENSG00000226352, ENSG00000244199, MYSM1, C1QTNF6, SZRD1, SNORA61, AC114956.1, ENSG00000225661, KCNH3, AC084346.1, PNISR, IP6K2, ITGA2, AC134772.1, LY6G5B,
ATP5F1D, AC074212.1, ENSG00000275725, GUCY1B2, HDHD3, MALT1, SYT7, URI1, SPSB3, AC125494.1, SFT2D2, FTH1P22, GNPTAB, ARNT, BNIP3P20, ENSG00000253477, ZNF616, ZNF331, ENSG00000263366, MATCAP1, COPA, RMDN3, DEUP1, AC037487.1, FAM131A,
LINC00857, HLA-A, RB1-DT, AL049780.2, ENSG00000275437, EPHA4, ENSG00000254979, EFCAB13, DIXDC1, STEEP1, ENSG00000283467, TMEM132E-DT, ADAM19, GOLGA8B, AC100778.3, SSU72, ENSG00000226435, FBH1, ABHD18, IMPA2, NEU3, ENSG00000280410, TTC7A, RAB11FIP5, ZNF254,
FBXL17, ENSG00000278054, AREL1, USP41P, DHX29, ABHD1, ENSG00000272446, C9orf40, LOC124903587, KLK11, RN7SL774P, GATD1, ADAM8, CADM2, TSPO, NMNAT2, DOLK, CDADC1, PRKAR1AP1, HNRNPF, KLHL36, YAP1-DT, TRIM6, VWA5B2, PSMC2,
ZNF770, PORCN, GALNT4, ENSG00000267604, OLAH, COPS6, ENSG00000170688, AAMDC, CLSTN3, ENSG00000250403, ZNF17, SAAL1, LHX2, LEFTY3P, C2CD4C, TSNAX-DT, NTPCR, GALC, TAF3, C2, ERO1B, BCL9L, CSNK1D, ENSG00000282501, CALCOCO1,
HJV, MRPL22, KHDRBS2, RPL7L1P21, ENSG00000203804, ENSG00000260411, B4GALT2, AC137630.2, BAZ1B, PRSS41, AL109914.1, GABRQ, INTS6-AS1, KLHL27, ENSG00000260735, ARK2C, OSGEPL1-AS1, AGPS-DT, RAB6C-AS1, FNBP4, ENSG00000234569, FKBP8, KLF4, ASS1P1, ENSG00000262660,
ENSG00000281741, ENSG00000267348, ENSG00000232202, AP000842.1, MTURN, FZR1, PDLIM7, SQLE-DT, LMO4, MIR4512, PLAA, CFAP90, SLC38A4-AS1, AC018553.2, SLC22A16, DDX59-AS1, LOC124909383, PFN1, FAM227A, RAI1, AC114501.3, ENSG00000250815, MICU1, RPL7P43, ENTPD3,
DSCC1, RAET1K, ENSG00000253196, FGF4, ANKHD1, LINC02642, MYBPC2, NACC1, CHD3, AP4M1, LRPPRC, NKX2-1, NUP205, ANK1, GUCD1, MIR3187, ZNF766, RNU7-136P, PTPDC1, HMGN1, TMEM134, MYB, ENSG00000279230, AMOTL1, LGI4,
ARID1A, ENSG00000224372, ENSG00000270512, OXR1, CTDSPL, SLC41A3-AS1, HSPB2, KDM7A-DT, PALD1, AC022148.2, PRR5L, C12orf76, RNU6ATAC11P, OGFRL1, KLHL18, PGK1, ZBED5-AS1, PAX5, LOC124902076, AL359878.1, CHMP4C, DNAJC12, MMP28, PRECSIT, RRN3P3,
LHFPL5, EGR3, MMP15, SERPINA10, SACK1A, ZWINT, ENSG00000257254, LRRN2, LOC101927572, RNU6-291P, RASSF7, ENSG00000274173, RAB30, AXIN2, AC012313.7, ZNF354A, BOD1L1, RDH10, ENSG00000248347, LINGO4, ENSG00000230118, AL358472.4, ATG9B, EMC6, NMT2,
HLA-F, CENPB, RNU6-526P, SORBS1, LRRC36, POLR3H, TMPRSS12, SPINT2, NOL4L-DT, ENSG00000259467, ENSG00000260410, TARBP1, POTEF, PRSS12, IFNAR2-IL10RB, ZFX, RALY, SOCS6, RUBCNL, Z99943.1, INSIG2, B4GALNT3, DLGAP1, ZCRB1, PACC1,
LOC100419512, ENSG00000262048, SPDYE2B, N4BP2L1, TTC28, AL136164.4, ODC1, AL035420.3, ENSG00000267174, E2F5, ENSG00000221990, ATP2A1-AS1, HNRNPCP6, ENSG00000279001, MIR378A, C1orf54, AC092634.4, CILP2, NTAN1, CARHSP1, NUS1, CTDSPL2, NIPSNAP3A, ZXDC, IRX5,
PPIE, LZTR1, DFFB, FZD10, GP2, ENSG00000235910, METAP2, AC006058.3, ATOH8, PRRC1, AK3, DOT1L-AS1, ENSG00000266036, PCDH1, TUBA1C, LINC00972, LFNG, PRDM11, LOC105369147, CNTNAP1, SEZ6L, FAM181B, PFDN4, BEAN1, DLX2-DT,
RPSAP36, PTPRZ1, DHX8, SDHAP2, ARF5, SDCBP2-AS1, GLI3, AL627171.1, ENSG00000224086, DSCAML1, LOC100421259, SRRM2, TPST2, YPEL2, BCL2L11, DLX4, ENSG00000218672, C1orf50, SNRNP25, SVIP, RNU6-406P, LOC124902572, ANGPTL3, TCTN3, ROR2,
IFT88, TMEM126B, ENSG00000273724, ATXN3, CYFIP1, WDR83, LINC00910, ZNF777, ACSS1, GPC1-AS1, RN7SL760P, KLF3, TIMMDC1, EPHA1, ENSG00000226652, TFG, LRFN2, LUC7L, RN7SL377P, AP000769.2, TRIM55, ENSG00000257531, SEMA4A, TEP1, ITPRIP,
LAPTM4B, ENSG00000216439, ANP32A, RHOXF1-AS1, ENSG00000259347, GTF2E2, KALRN, RAB11A, DHX40, MPHOSPH8, F8A1, OVCA2, LOC124902723, ENSG00000267321, CCDC102A, GPR78, GPR148, TMEM198B, BUD23, GLTC1, AC019257.2, SNX29, BAAT, ENSG00000217801, CHEK1,
TRIM5, ARHGEF25, THOC1, FSTL5, VLDLR, TCF3, CORO2B, ZFAND5, KLHDC10, AC018653.3, RNASE11, RPL32P30, BBX, SEL1L2, RRP7A, NEIL1, AC008622.2, ENSG00000223935, R3HDM2, CEP70, FCHSD2, VPS4B, METTL13, AFTPH, CTSC,
NOD2, AL137856.1, CFAP65-AS1, MRPS27, CCDC110, TMPRSS3, EGR1, ZNF213-AS1, INSM2, ENSG00000223791, SH3YL1, NENF, SRSF8, OAZ3, ANKMY2, AC026726.1, ENSG00000258691, KCNC4, ENSG00000279673, LSP1, OIP5, TCAM1P, EPM2AIP1, ENSG00000224896, MEX3A,
PUF60, ENSG00000256969, EIF1AX, FNDC3B, TMEM170B, PHC3, LSM10, JAGN1, IL17RD, ENSG00000246877, AL110115.1, RNF19A, NSUN7, OSBP2, MEIS3, ENSG00000270705, SEPTIN1, DTYMK, ITGAM, HEY2, ITGA2B, PSMC5, LRATD2, ENSG00000254079, IGF2BP2,
EEF1B2, LOC124900192, STX17, RAB34, ARMC5, NES, MAN2C1, AL391262.1, LINC01703, NCAM2, TXNDC15, ENSG00000227753, PGM2, UTP25, ENSG00000256591, UBE2S, PLAAT1, AC092944.1, DNAH12, MANF, ZNF268, RNU6-1023P, OVGP1, LINC01347, ENSG00000232212,
LINC03062, RNF43, RIPOR1, ZNF385D, ABCA10, ENSG00000258685, AC104123.1, TRAPPC6A, ENKUR, NLN, AC135507.1, TPMT, KRTAP4-6, AC027801.1, GXYLT1, ATP6V1G1, DNTTIP2, DNAJC28, GLOD4, SPDL1, ENSG00000264772, LTO1, PDK1, PLAGL1, CHRDL1,
CXCR6, RNU7-75P, MAP2K1, AL731571.1, ENSG00000257155, C4orf54, RNF166, ENSG00000276680, MAPK6-DT, XNDC1N, TEN1, CA5B, RN7SL184P, BBOF1, MIR548AQ, REPS2, MAPRE1, P2RY2, RBM33, ENSG00000279602, HSD17B14, AC020558.2, SNAPC2, MUL1, NDUFV3,
TRIM46, ZNF184, RPL19P15, MAP4K2, CRMP1, ENSG00000271741, MIR4530, TTC19, GPHA2, SMYD4, GNB2, FAM135B, CCDC191, DHCR7, ENSG00000261604, KIAA0825, PRELID2, DUSP18, SNHG5, MIR760, ETV5, RABL2B, LOC100505774, NIPAL3, TMEM191B,
METTL14-DT, ROPN1L, AC090844.2, RUFY2, AC037459.3, ENSG00000266865, PATL1, ENSG00000280295, EML6, RNA5SP126, IVL, NUP43, DENND3-AS1, MIR4710, ENSG00000273015, PKD1L2, NDFIP2-AS1, OTUD6B-AS1, SNRNP40, FBXO10, SESN2, HOXA-AS3, CABIN1, ENSG00000227946, ROBO1,
MAFA, LINC01014, SLC39A9, EMP2, NAA30, ENSG00000225720, C15orf61, TNFRSF19, ZNF563, ENSG00000236325, STAT6, NOP35P1, KCNJ2-AS1, FBF1, DCTN3, ENSG00000233058, FAM13B, KAT7, LOC105376314, DYNLL1, LRIG2, AL049569.1, SLC39A11, PPP4R1, CDS2,
BCAS4, ENSG00000260905, ENSG00000236677, SNU13, FANCG, WDTC1, POLR2K, BABAM1, AP002360.3, SERINC2, NECTIN1, LOC124900375, ENSG00000258376, BICRA, CNOT6L, CCDC12, TBX2, AC015802.4, C19orf38, B9D1, ZSWIM4, SMYD3, FASTKD4, ENSG00000261459, MPC2

Factor: GATAD2B (GATA zinc finger domain containing 2B)
